# actin cap

Organism: Homo sapiens
Source: Harmonizome dataset COMPARTMENTS Text-mining Protein Localization Evidence Scores
Set type: cellular component
Association: protein-cellular component associations from automated text-mining of biomedical literature
Measurement: association by text-mining

Polarized accumulation of cytoskeletal proteins (including F-actin) and regulatory proteins in a cell. An example of this is the actin cap found in Saccharomyces cerevisiae. (Gene Ontology, GO_0030478)

Genes (36):
- ARL14 (ARF like GTPase 14)
- JMY (junction mediating and regulatory protein, p53 cofactor)
- ARPC2 (actin related protein 2/3 complex subunit 2)
- SYNE3 (spectrin repeat containing nuclear envelope family member 3)
- ARPC3 (actin related protein 2/3 complex subunit 3)
- DNMBP (dynamin binding protein)
- RFLNB (refilin B)
- WHAMM (WASP homolog associated with actin, golgi membranes and microtubules)
- COBL (cordon-bleu WH2 repeat protein)
- VAV1 (vav guanine nucleotide exchange factor 1)
- ING3 (inhibitor of growth family member 3)
- CDC42 (cell division cycle 42)
- LMNA (lamin A/C)
- FLNA (filamin A)
- ACTR2 (actin related protein 2)
- ANLN (anillin, actin binding protein)
- CD247 (CD247 molecule)
- PTS (6-pyruvoyltetrahydropterin synthase)
- CSK (C-terminal Src kinase)
- ZYX (zyxin)
- PCNT (pericentrin)
- SLC25A16 (solute carrier family 25 member 16)
- MARCKS (myristoylated alanine rich protein kinase C substrate)
- DNM2 (dynamin 2)
- HSF1 (heat shock transcription factor 1)
- PPP1R12A (protein phosphatase 1 regulatory subunit 12A)
- LYN (LYN proto-oncogene, Src family tyrosine kinase)
- RAC3 (Rac family small GTPase 3)
- RAC1 (Rac family small GTPase 1)
- CTTN (cortactin)
- FMN1 (formin 1)
- PFN4 (profilin family member 4)
- EIF4EBP1 (eukaryotic translation initiation factor 4E binding protein 1)
- PFN2 (profilin 2)
- MTOR (mechanistic target of rapamycin kinase)
- PFN1 (profilin 1)
